Relations of Homo sapiens CHST5 in curated interaction databases, through Pathway Commons

CHST5 interacts with ALG12 (BioGRID) [PMID 33961781]; ALG9 (BioGRID) [PMID 33961781]; ANK2 (BioGRID) [PMID 33961781]; C1QBP (BioGRID) [PMID 33961781]; C1QL1 (BioGRID) [PMID 33961781]; CANX (BioGRID) [PMID 33961781]; CCPG1 (BioGRID) [PMID 33961781]; CFTR (IntAct) [PMID 35156780]; CHST6 (BioGRID) [PMID 33961781]; CSGALNACT2 (BioGRID) [PMID 33961781]; CWC22 (BioGRID) [PMID 33961781]; CXXC1 (BioGRID) [PMID 33961781]; DIPK1A (BioGRID) [PMID 33961781]; DNAJB9 (BioGRID) [PMID 33961781]; DPY19L1 (BioGRID) [PMID 33961781]; FAM131B (BioGRID) [PMID 33961781]; FKBP14 (BioGRID) [PMID 33961781]; FUT8 (BioGRID) [PMID 33961781]; HAPLN3 (BioGRID) [PMID 33961781]; LSR (BioGRID) [PMID 33961781]; NAF1 (BioGRID) [PMID 33961781]; NOP9 (BioGRID) [PMID 33961781]; RRP1 (BioGRID) [PMID 33961781]; SEC62 (BioGRID) [PMID 33961781]; SELENON (BioGRID) [PMID 33961781].
CHST5 interacts with SETD1A (BioGRID) [PMID 33961781]; TMEM18 (BioGRID) [PMID 33961781]; TMX3 (BioGRID) [PMID 33961781]; TMX4 (BioGRID) [PMID 33961781]; TOR3A (BioGRID) [PMID 33961781]; TPPP (BioGRID) [PMID 33961781]; UTP25 (BioGRID) [PMID 33961781]; WDTC1 (BioGRID) [PMID 33961781]; ZZEF1 (BioGRID) [PMID 33961781].